microRNA set: RP11-156P1.3
Species: Homo sapiens
Database: miEAA, NPInter mature

microRNAs (4):
hsa-miR-106a-3p, hsa-miR-224-5p, hsa-miR-338-3p, hsa-miR-582-3p
